Gene list: aneurysmal
Species: Homo sapiens
Database: Harmonizome dataset GeneRIF Biological Term Annotations
Set type: biological term
Association: gene-biological term associations from literature-supported statements describing functions of genes
Measurement: association by literature curation

Genes (48):
- ACE (angiotensin I converting enzyme)
- ADAMTS13 (ADAM metallopeptidase with thrombospondin type 1 motif 13)
- AGTR1 (angiotensin II receptor type 1)
- APOE (apolipoprotein E)
- AVP (arginine vasopressin)
- BDNF (brain derived neurotrophic factor)
- C3 (complement C3)
- CALCA (calcitonin related polypeptide alpha)
- CBS (cystathionine beta-synthase)
- CCN2 (cellular communication network factor 2)
- CDH11 (cadherin 11)
- CDKN2B (cyclin dependent kinase inhibitor 2B)
- CMA1 (chymase 1)
- CRP (C-reactive protein)
- EDN1 (endothelin 1)
- EDNRA (endothelin receptor type A)
- EDNRB (endothelin receptor type B)
- ELN (elastin)
- EPHX2 (epoxide hydrolase 2)
- GH1 (growth hormone 1)
- HMGB1 (high mobility group box 1)
- HMOX1 (heme oxygenase 1)
- HP (haptoglobin)
- IGF1 (insulin like growth factor 1)
- IL1B (interleukin 1 beta)
- IL6 (interleukin 6)
- ITGA5 (integrin subunit alpha 5)
- ITGB1 (integrin subunit beta 1)
- ITGB3 (integrin subunit beta 3)
- KLF5 (KLF transcription factor 5)
- KLK6 (kallikrein related peptidase 6)
- LEP (leptin)
- MAPT (microtubule associated protein tau)
- MMP3 (matrix metallopeptidase 3)
- MMP9 (matrix metallopeptidase 9)
- NFKB1 (nuclear factor kappa B subunit 1)
- NOS3 (nitric oxide synthase 3)
- NPPA (natriuretic peptide A)
- OXT (oxytocin/neurophysin I prepropeptide)
- PAFAH1B2 (platelet activating factor acetylhydrolase 1b catalytic subunit 2)
- PDGFB (platelet derived growth factor subunit B)
- PLAT (plasminogen activator, tissue type)
- RIPK3 (receptor interacting serine/threonine kinase 3)
- SERPINA3 (serpin family A member 3)
- STAT1 (signal transducer and activator of transcription 1)
- TNC (tenascin C)
- TP53 (tumor protein p53)
- USP6 (ubiquitin specific peptidase 6)
